Organism: Nakaseomyces glabratus CBS 138
Source: Gene Ontology annotations
Aspect: biological process
Evidence codes: IDA direct assay

Genes annotated directly (1):
- AWP14: acts upstream of or within, IDA PMID:34869084

Further genes annotated to more specific terms (1):
EPA3

GO term: cell adhesion involved in biofilm formation
The attachment of a cell to a solid substrate, via cell adhesion molecules, contributing to the formation of a biofilm.
Identifier: GO:0043708
Parent terms: is a cell-substrate adhesion; part of submerged biofilm formation
Child terms with annotated genes: cell adhesion involved in single-species biofilm formation (1)
